GO term: mitochondrial chromosome
Species: Canis lupus familiaris
Database: Gene Ontology annotations
Description: A chromosome found in the mitochondrion of a eukaryotic cell.
Identifier: GO:0000262
Parent terms: is a chromosome; part of mitochondrial nucleoid
Aspect: cellular component
Evidence codes: IEA electronic annotation

Genes annotated directly (2):
- POLG (DNA polymerase gamma, catalytic subunit): is active in, IEA
- TWNK (twinkle mtDNA helicase): is active in, IEA
